Organism: Homo sapiens
Source: ChEA3 tissue library, colon
Content: genes co-expressed with the factor in samples of this tissue

Co-expressed genes (300):
LRRC32, SOX18, RASIP1, ADGRL4, ADGRF5, ARHGEF15, SEMA3G, BCL6B, ERG, HYAL2, PDGFB, TEK, HEY1, S1PR1, CLEC14A, ECSCR, CDH5, AC255361.1, TDRD10, DIPK2B, MYCT1, A4GALT, CCN1, ENG, CALCRL,
TAMALIN, EXOC3L1, MMRN2, GNG11, EGFL7, LAMP3, CRIP2, ROBO4, FOXC2, PLXND1, GJA4, PECAM1, ADCY4, KDR, TCF4, FGD5, PDPN, TM4SF18, ANKRD1, LRRC70, ESAM, RAMP2, CLDN5, MYLK2, TIE1,
SPHK1, RHOJ, HSPA12B, EPAS1, PODXL, COL4A2, GPRC5B, KANK3, MRGPRX4, SHE, PCDH12, EDN1, PXDC1, RPL13AP5, ARMCX2, SYNPO, SOX7, CD34, EMCN, TNS2, NRN1, SEC14L1, SH3TC1, RIPOR1, COL4A1,
ZNF521, BMP6, TBX1, C2CD4B, EFEMP1, DEPP1, PALM2AKAP2, CCM2L, FLT4, RGCC, DOCK6, THSD1, TIPE3, TSPAN18, TGFBR2, SPRY1, LDB2, CASP12, FTH1P15, ART4, CYP2AC1P, LAMA4, FBXL7, ARAP3, KLHL4,
RGS3, KCNIP1, NOD1, QRFPR, PEAR1, AFAP1L1, ICAM2, PALMD, RPS6KA2, TMEM109, MRPL50P2, ARHGAP31, PIEZO2, HSPG2, SWAP70, RAMP3, SIRPA, BMX, VIM, NOS3, HMGN2P15, NNMT, GIPC3, SHROOM4, GPR4,
MAPK11, HECW2, CCN2, LRRC8C, IGFBP4, EHD2, TAL1, BEND3P2, ANGPT2, GATA2, NID1, HNRNPUP1, ITGA5, FZD4, IL6ST, FLT1, ELK3, HHIP, CSGALNACT1, FLI1, ITPRIP, C1QTNF5, CRIM1, FAM162B, GJA1,
MCAM, NRG3, CYB5R3, WARS1, CNN3, THBS1, ATOH8, CD93, RIMKLB, SNAI1, AC004837.3, SRPX, TSPAN9, ECE1, ESM1, CNTNAP1, RP11-101E5.7, PRCP, SELENON, THBD, PDE2A, OTOF, PLA2G4C, TUBB6, PXDN,
AC073621.2, PREX2, CYYR1, PLSCR4, APOLD1, KCTD12, DNAJB4, TMEM255B, FAM43A, SHC1, DIPK1B, RP11-1012A1.7, GRAPL, GRAP, ACKR1, TRPV4, CAVIN2, RP11-693N9.2, SMAD6, SEMA3F, DHH, COL18A1, LAMB2, TEAD2, GASK1B,
CNRIP1, PPM1F, SLC30A3, EXOC6, RASGRF2, CD99, PCDHGB7, RP11-51F16.8, RHOB, RP11-748H22.1, TMEM88, LEPR, TM6SF1, GALNT18, SASH1, ANKRD53, NTN4, KIF17, BGN, GIMAP8, ALDH1A1, GLRB, TMEM235, PPP1R16B, GNAI2,
ABLIM3, PTPRB, ARHGAP24, ELAPOR2, TCF7L1, NPBWR1, DCHS1, CDK2AP2P2, DYSF, HDAC7, CDH13, P4HA3, ST6GALNAC3, NFATC1, CDK17, FMNL3, LDOC1, STOM, PRKCH, RPGR, SNED1, C11orf96, CLEC1A, FRMD4A, TNFAIP1,
NUAK1, PCDHGA12, MOV10L1, SCARF1, MYH10, MEF2C, PNP, NRP2, PIP5K1C, RBMS1, ALPK3, PARVB, HTR1B, PCDHGC3, STING1, RAPGEF4, ZNF541, PAPLN, WWTR1, SLC12A4, RAI14, ABI3BP, ARHGEF7, SLC43A3, FAM124B,
MFAP2, RP11-322E11.6, AEBP1, MPDZ, TIMP3, MID2, LRRC8A, ITGB3, ARID5A, TLL1, EHD4, GRB10, HOMER3, MSN, GBGT1, ZDHHC14, RTL8B, SH3GL1, DOCK4, ABCA4, CCDC188, PML, PRR29, SOCS3, TIPE1

Transcription factor: SOX17 (SRY-box transcription factor 17)
